Organism: Homo sapiens
Source: singleCellBase
Tissue: Kidney

Markers, PMID 30093597 (1):
AQP2

Cell type: Principal cells, Kidney
Papers: Single-cell transcriptomes from Human kidneys reveal the cellular identity of renal tumors
